# X-linked central congenital hypothyroidism with late-onset testicular enlargement

Organism: Homo sapiens
Source: Orphanet rare diseases and associated genes

X-linked central congenital hypothyroidism with late-onset testicular enlargement is a rare, genetic, endocrine disease characterized by central hypothyroidism, testis enlargement in adolescence resulting in adult macroorchidism, delayed pubertal testosterone rise with a subsequent delayed pubertal growth spurt, small thyroid gland, and variable prolactin and growth hormone deficiency.

Associated genes (1):
- IGSF1 (immunoglobulin superfamily member 1): disease-causing germline mutation(s) (loss of function), PMID:23143598

Identifier: ORPHA:329235
Parent terms: is a Central congenital hypothyroidism
